Longevity regulating pathway - multiple species
Rattus norvegicus, miEAA, KEGG mature

microRNAs (21):
rno-let-7a-5p, rno-miR-1-3p, rno-miR-132-3p, rno-miR-138-5p, rno-miR-139-5p, rno-miR-140-5p, rno-miR-145-5p, rno-miR-17-5p, rno-miR-19b-3p, rno-miR-200a-3p, rno-miR-206-3p, rno-miR-212-3p, rno-miR-29a-3p, rno-miR-30a-5p, rno-miR-30c-1-3p, rno-miR-320-3p, rno-miR-34a-5p, rno-miR-378a-3p, rno-miR-384-5p, rno-miR-93-5p, rno-miR-9a-5p
